Organism: Homo sapiens
Source: Harmonizome dataset HMDB Metabolites of Enzymes
Set type: metabolite
Association: protein-metabolite associations by manual literature curation
Measurement: association by literature curation

Genes (34):
LIPF, DGAT1, CEL, DGAT2, LIPG, PNLIPRP2, MOGAT3, LIPA, CES1, APOA1, CD36, P4HB, LIPE, MOGAT1, LPL, CPT1A, PNPLA4, CPT1B, PNLIPRP1, CETP, APOB, APOA4, APOA5, PNLIP, PLB1,
CPT2, LIPC, MGLL, SLC27A1, APOE, APOC3, PNPLA3, MTTP, MOGAT2

Gene list: TG(24:1(15Z)/24:1(15Z)/24:1(15Z))
Link: http://www.hmdb.ca/metabolites/HMDB52141
